# decreased circulating iron level

Organism: Mus musculus
Source: Mouse Genome Informatics, Mammalian Phenotype annotations of single-gene genotypes

less than the normal concentration of iron in the blood

Genes whose perturbation gives this phenotype (78):
- Fto (FTO alpha-ketoglutarate dependent dioxygenase): Fto<tm1a(EUCOMM)Wtsi>/Fto<tm1a(EUCOMM)Wtsi>
- Fam217b (family with sequence similarity 217, member B): Fam217b<tm1.1(KOMP)Vlcg>/Fam217b<tm1.1(KOMP)Vlcg>
- Ywhab (tyrosine 3-monooxygenase/tryptophan 5-monooxygenase activation protein, beta polypeptide): Ywhab<tm1b(EUCOMM)Hmgu>/Ywhab<tm1b(EUCOMM)Hmgu>
- Jak2 (Janus kinase 2): Jak2<tm1.1Jlvl>/Jak2<tm1.1Jlvl> PMID:20472827
- Tnip1 (TNFAIP3 interacting protein 1): Tnip1<tm1b(EUCOMM)Hmgu>/Tnip1<tm1b(EUCOMM)Hmgu>
- Hnf4a (hepatic nuclear factor 4, alpha): Hnf4a<tm2.1Mwei>/Hnf4a<tm2.1Mwei> PMID:16498401
- Mzb1 (marginal zone B and B1 cell-specific protein 1): Mzb1<em1(IMPC)Ccpcz>/Mzb1<em1(IMPC)Ccpcz>
- Umod (uromodulin): Umod<Urehd1>/Umod<+> PMID:23748428
- Smoc1 (SPARC related modular calcium binding 1): Smoc1<tm1b(EUCOMM)Wtsi>/Smoc1<+>
- Erfe (erythroferrone): Erfe<tm1Lex>/Erfe<tm1Lex> PMID:24880340
- Abcg8 (ATP binding cassette subfamily G member 8): Abcg8<tm1b(KOMP)Wtsi>/Abcg8<tm1b(KOMP)Wtsi>
- Rida (reactive intermediate imine deaminase A homolog): Rida<tm1a(KOMP)Wtsi>/Rida<tm1a(KOMP)Wtsi>
- Rhot2 (ras homolog family member T2): Rhot2<tm1(KOMP)Wtsi>/Rhot2<tm1(KOMP)Wtsi>
- Fbxo7 (F-box protein 7): Fbxo7<tm1a(EUCOMM)Wtsi>/Fbxo7<tm1a(EUCOMM)Wtsi>; Fbxo7<tm1a(EUCOMM)Wtsi>/Fbxo7<tm1a(EUCOMM)Wtsi> PMID:30840666
- Trf (transferrin): Trf<em1(IMPC)Rbrc>/Trf<+>
- Rps6kl1 (ribosomal protein S6 kinase-like 1): Rps6kl1<tm1.1(KOMP)Vlcg>/Rps6kl1<tm1.1(KOMP)Vlcg>
- Slc29a3 (solute carrier family 29 (nucleoside transporters), member 3): Slc29a3<em1(IMPC)Wtsi>/Slc29a3<em1(IMPC)Wtsi>
- Cblif (cobalamin binding intrinsic factor): Cblif<tm1a(KOMP)Wtsi>/Cblif<tm1a(KOMP)Wtsi> PMID:27329747
- Gast (gastrin): Gast<tm1Lcs>/Gast<tm1Lcs> PMID:18755804
- Plcz1 (phospholipase C, zeta 1): Plcz1<em1(IMPC)H>/Plcz1<em1(IMPC)H>
- Bola2 (bolA family member 2): Bola2<tm1(KOMP)Wtsi>/Bola2<tm1(KOMP)Wtsi>
- Il10 (interleukin 10): Il10<tm1Cgn>/Il10<tm1Cgn> PMID:8402911
- Zfp961 (zinc finger protein 961): Zfp961<tm1.1(KOMP)Mbp>/Zfp961<tm1.1(KOMP)Mbp>
- Anxa1 (annexin A1): Anxa1<em1(IMPC)Ccpcz>/Anxa1<em1(IMPC)Ccpcz>
- Fbxo11 (F-box protein 11): Fbxo11<tm2b(EUCOMM)Wtsi>/Fbxo11<+>
- Rhbg (Rh family B glycoprotein): Rhbg<em1(IMPC)Hmgu>/Rhbg<em1(IMPC)Hmgu>
- Jmjd8 (jumonji domain containing 8): Jmjd8<tm1.1(KOMP)Vlcg>/Jmjd8<tm1.1(KOMP)Vlcg>
- Ndufa1 (NADH:ubiquinone oxidoreductase subunit A1): Ndufa1<tm1.1Nay>/Y PMID:28506826
- Tmprss6 (transmembrane serine protease 6): Tmprss6<msk>/Tmprss6<msk> PMID:18451267; Tmprss6<tm1Otin>/Tmprss6<tm1Otin> PMID:18523150; Tmprss6<m2Btlr>/Tmprss6<m2Btlr>; 5 more
- Bzw2 (basic leucine zipper and W2 domains 2): Bzw2<tm1b(KOMP)Mbp>/Bzw2<tm1b(KOMP)Mbp>
- Rin3 (Ras and Rab interactor 3): Rin3<tm1.1(KOMP)Vlcg>/Rin3<tm1.1(KOMP)Vlcg>
- Prom2 (prominin 2): Prom2<tm1.1(KOMP)Vlcg>/Prom2<+>
- Zfp69 (zinc finger protein 69): Zfp69<tm1b(EUCOMM)Hmgu>/Zfp69<tm1b(EUCOMM)Hmgu>
- Abca7 (ATP-binding cassette, sub-family A member 7): Abca7<tm2b(EUCOMM)Hmgu>/Abca7<tm2b(EUCOMM)Hmgu>
- Ogfod1 (2-oxoglutarate and iron-dependent oxygenase domain containing 1): Ogfod1<tm1a(KOMP)Wtsi>/Ogfod1<tm1a(KOMP)Wtsi>
- Parvb (parvin, beta): Parvb<tm1a(EUCOMM)Wtsi>/Parvb<tm1a(EUCOMM)Wtsi>
- Sidt2 (SID1 transmembrane family, member 2): Sidt2<em1(IMPC)Wtsi>/Sidt2<em1(IMPC)Wtsi>
- Gimap6 (GTPase, IMAP family member 6): Gimap6<tm1b(KOMP)Wtsi>/Gimap6<tm1b(KOMP)Wtsi>
- Ube3c (ubiquitin protein ligase E3C): Ube3c<tm1b(EUCOMM)Hmgu>/Ube3c<tm1b(EUCOMM)Hmgu>
- Cp (ceruloplasmin): Cp<tm1Yos>/Cp<tm1Yos> PMID:12393173; Cp<tm1Samd>/Cp<tm1Samd> PMID:12151537; Cp<m1Btlr>/Cp<m1Btlr>; 1 more
- Chn1 (chimerin 1): Chn1<em1(IMPC)J>/Chn1<+>
- Adad1 (adenosine deaminase domain containing 1): Adad1<em1(IMPC)J>/Adad1<+>
- Wee2 (WEE1 homolog 2 (S. pombe)): Wee2<em1(IMPC)J>/Wee2<em1(IMPC)J>
- Polr2h (polymerase (RNA) II (DNA directed) polypeptide H): Polr2h<tm1.1(KOMP)Wtsi>/Polr2h<+>
- Lonp1 (lon peptidase 1, mitochondrial): Lonp1<tm1b(EUCOMM)Hmgu>/Lonp1<+>
- Nherf1 (NHERF family PDZ scaffold protein 1): Nherf1<em1(IMPC)H>/Nherf1<em1(IMPC)H>
- Prkab1 (protein kinase, AMP-activated, beta 1 non-catalytic subunit): Prkab1<tm1b(KOMP)Wtsi>/Prkab1<tm1b(KOMP)Wtsi>; Prkab1<tm1b(KOMP)Wtsi>/Prkab1<tm1b(KOMP)Wtsi> PMID:27666489
- Cyp7a1 (cytochrome P450, family 7, subfamily a, polypeptide 1): Cyp7a1<tm1b(EUCOMM)Wtsi>/Cyp7a1<tm1b(EUCOMM)Wtsi>
- Cenpo (centromere protein O): Cenpo<tm1b(KOMP)Mbp>/Cenpo<+>
- Man2a1 (mannosidase 2, alpha 1): Man2a1<em1(IMPC)Hmgu>/Man2a1<em1(IMPC)Hmgu>
- Ipo11 (importin 11): Ipo11<tm1.1(KOMP)Vlcg>/Ipo11<+>
- Mfsd2b (MFSD2 lysolipid transporter B, sphingolipid): Mfsd2b<tm1a(KOMP)Wtsi>/Mfsd2b<tm1a(KOMP)Wtsi>
- Pepd (peptidase D): Pepd<tm1b(KOMP)Wtsi>/Pepd<tm1b(KOMP)Wtsi>
- Slc40a1 (solute carrier family 40 (iron-regulated transporter), member 1): Slc40a1<Pcm>/Slc40a1<Pcm> PMID:15084469
- Ltbp1 (latent transforming growth factor beta binding protein 1): Ltbp1<tm1a(EUCOMM)Wtsi>/Ltbp1<tm1a(EUCOMM)Wtsi>
- Pkp4 (plakophilin 4): Pkp4<tm1b(EUCOMM)Wtsi>/Pkp4<tm1b(EUCOMM)Wtsi>
- Tfrc (transferrin receptor): Tfrc<tm2Nca>/Tfrc<tm2Nca> PMID:18316026
- Hmox1 (heme oxygenase 1): Hmox1<tm1Poss>/Hmox1<tm1Poss> PMID:9380735
- Slc46a1 (solute carrier family 46, member 1): Slc46a1<tm1b(KOMP)Mbp>/Slc46a1<+>
- Trim56 (tripartite motif-containing 56): Trim56<tm1a(EUCOMM)Wtsi>/Trim56<tm1a(EUCOMM)Wtsi>
- Nub1 (negative regulator of ubiquitin-like proteins 1): Nub1<tm1b(EUCOMM)Hmgu>/Nub1<tm1b(EUCOMM)Hmgu>
- Wdr36 (WD repeat domain 36): Wdr36<tm1.1(KOMP)Vlcg>/Wdr36<+>
- Rap2b (RAP2B, member of RAS oncogene family): Rap2b<tm1.1(KOMP)Vlcg>/Rap2b<tm1.1(KOMP)Vlcg>
- Zwilch (zwilch kinetochore protein): Zwilch<tm1.1(KOMP)Vlcg>/Zwilch<+>
- Macroh2a2 (macroH2A.2 histone): Macroh2a2<em1(IMPC)Hmgu>/Macroh2a2<em1(IMPC)Hmgu>
- Lcn2 (lipocalin 2): Lcn2<tm1b(KOMP)Wtsi>/Lcn2<tm1b(KOMP)Wtsi>
- Kcne2 (potassium voltage-gated channel, Isk-related subfamily, gene 2): Kcne2<tm1a(EUCOMM)Wtsi>/Kcne2<tm1a(EUCOMM)Wtsi>; Kcne2<tm1a(EUCOMM)Wtsi>/Kcne2<tm1a(EUCOMM)Wtsi> PMID:25127743
- Pitx3 (paired-like homeodomain transcription factor 3): Pitx3<eyl>/Pitx3<eyl> PMID:20033184
- Gpr146 (G protein-coupled receptor 146): Gpr146<em1(IMPC)H>/Gpr146<em1(IMPC)H>
- Nek11 (NIMA (never in mitosis gene a)-related expressed kinase 11): Nek11<tm1b(KOMP)Wtsi>/Nek11<tm1b(KOMP)Wtsi>
- Gnao1 (guanine nucleotide binding protein, alpha O): Gnao1<tm1b(EUCOMM)Hmgu>/Gnao1<+>
- Neurl2 (neuralized E3 ubiquitin protein ligase 2): Neurl2<tm1.1(KOMP)Vlcg>/Neurl2<tm1.1(KOMP)Vlcg>
- Atp4a (ATPase, H+/K+ exchanging, gastric, alpha polypeptide): Atp4a<m1Btlr>/Atp4a<tm1Ges> PMID:21976678; Atp4a<m1Btlr>/Atp4a<m1Btlr> PMID:21976678
- Sptssb (serine palmitoyltransferase, small subunit B): Sptssb<tm1b(KOMP)Mbp>/Sptssb<tm1b(KOMP)Mbp>
- Cand2 (cullin associated and neddylation dissociated 2 (putative)): Cand2<tm1a(EUCOMM)Wtsi>/Cand2<tm1a(EUCOMM)Wtsi>
- Rad1 (RAD1 checkpoint DNA exonuclease): Rad1<tm1b(KOMP)Wtsi>/Rad1<+>
- Slc46a3 (solute carrier family 46, member 3): Slc46a3<tm1.1(KOMP)Vlcg>/Slc46a3<tm1.1(KOMP)Vlcg>
- Cyp19a1 (cytochrome P450, family 19, subfamily a, polypeptide 1): Cyp19a1<tm1b(EUCOMM)Hmgu>/Cyp19a1<tm1b(EUCOMM)Hmgu>

Identifier: MP:0004151
Synonyms: hypoferraemia; hypoferremia; reduced circulating iron level
Parent terms: is a abnormal circulating iron level; is a decreased iron level; is a decreased circulating mineral level
